Transcription factor: Cdx2 (caudal type homeobox 2)
Species: Mus musculus
Database: TransmiR v3, ChIP-seq

Level 1: binding at a predicted promoter (27):
mmu-mir-101c, mmu-mir-10a, mmu-mir-10b, mmu-mir-12196, mmu-mir-152, mmu-mir-181a-2, mmu-mir-181b-2, mmu-mir-188, mmu-mir-1901, mmu-mir-193a, mmu-mir-3074-1, mmu-mir-362, mmu-mir-500, mmu-mir-501, mmu-mir-5113, mmu-mir-532, mmu-mir-6236, mmu-mir-6369, mmu-mir-6397, mmu-mir-6411, mmu-mir-6919, mmu-mir-692-1, mmu-mir-7003, mmu-mir-7063, mmu-mir-8109,
mmu-mir-8112, mmu-mir-8113

Level 2: binding at a promoter supported by high-throughput data (5):
- mmu-mir-5124a
- mmu-mir-615
- mmu-mir-688
- mmu-mir-6977
- mmu-mir-7006
